Relations of Homo sapiens TMEM222 in curated interaction databases, through Pathway Commons

TMEM222 interacts with ABHD16A (BIND/IntAct/BioGRID/HPRD) [PMID 14667819]; AQP6 (IntAct/BioGRID) [PMID 32296183]; ARF6 (BioGRID) [PMID 34079125]; BIK (IntAct/BioGRID) [PMID 32296183]; BSCL2 (IntAct/BioGRID) [PMID 32296183]; CACNG1 (BioGRID) [PMID 33961781]; CD79A (IntAct/BioGRID) [PMID 32296183]; CLDN5 (IntAct/BioGRID) [PMID 32296183]; CLRN1 (IntAct/BioGRID) [PMID 32296183]; COMT (IntAct/BioGRID) [PMID 32296183]; CRB3 (IntAct/BioGRID) [PMID 32296183]; CREB3 (BioGRID) [PMID 21516116]; CREB3L1 (IntAct/BioGRID) [PMID 32296183]; EBP (IntAct/BioGRID) [PMID 32296183]; ELOVL4 (IntAct/BioGRID) [PMID 32296183]; ERG28 (IntAct/BioGRID) [PMID 32296183]; ERGIC3 (IntAct/BioGRID) [PMID 32296183]; EVI2B (IntAct/BioGRID) [PMID 32296183]; FAM174A (IntAct/BioGRID) [PMID 32296183]; FAM209A (IntAct/BioGRID) [PMID 32296183]; GNAI3 (IntAct/BioGRID) [PMID 26186194, 28514442, 33961781]; HIBADH (IntAct/BioGRID) [PMID 32296183]; HSD17B13 (IntAct/BioGRID) [PMID 32296183]; KIR2DL3 (IntAct/BioGRID) [PMID 32296183]; KRAS (BioGRID) [PMID 34079125].
TMEM222 interacts with LAMP3 (BioGRID) [PMID 34079125]; LMNA (BioGRID) [PMID 24623722]; LRRC59 (IntAct/BioGRID) [PMID 32296183]; MOV10 (BioGRID) [PMID 22658674]; NCR3LG1 (IntAct/BioGRID) [PMID 32296183]; NXF1 (BioGRID) [PMID 22658674]; PACC1 (IntAct/BioGRID) [PMID 28514442, 33961781]; PEX12 (IntAct/BioGRID) [PMID 32296183]; PRSS23 (IntAct/BioGRID/HPRD) [PMID 16169070]; PTGES (IntAct/BioGRID) [PMID 32296183]; RAB2A (BioGRID) [PMID 34079125]; RETREG3 (IntAct/BioGRID) [PMID 32296183]; RNASEK (IntAct/BioGRID) [PMID 32296183]; RTN4 (IntAct/BioGRID) [PMID 28514442]; RUNX1 (IntAct) [PMID 35914814]; SLC10A1 (IntAct/BioGRID) [PMID 32296183]; SLC10A2 (IntAct/BioGRID) [PMID 32296183]; SSMEM1 (IntAct/BioGRID) [PMID 32296183]; STX1A (IntAct/BioGRID) [PMID 32296183]; TCTN2 (IntAct/BioGRID) [PMID 26638075]; TMEM14B (IntAct/BioGRID) [PMID 32296183]; TMEM35A (IntAct/BioGRID) [PMID 32296183]; TMPRSS2 (IntAct/BioGRID) [PMID 32296183]; TMX2 (IntAct/BioGRID) [PMID 32296183]; UPK1A (IntAct/BioGRID) [PMID 28514442].
TMEM222 interacts with ZDHHC15 (IntAct/BioGRID) [PMID 32296183].